Organism: Homo sapiens
Source: Gene Ontology annotations
Aspect: molecular function
Evidence codes: IBA biological aspect of ancestor; IDA direct assay; IEA electronic annotation; ISS sequence or structural similarity

Genes annotated directly (4):
- AADAC (arylacetamide deacetylase): enables, ISS; IBA; IEA
- ABHD2: enables, IDA PMID:27247428
- DDHD2 (DDHD domain containing 2): enables, ISS; IEA
- LIPE: enables, IDA PMID:19800417; IDA PMID:8812477; ISS; IEA

Genes annotated directly: enables, IEA (8):
- LIPA
- PNLIPRP2
- DAGLB
- LIPC
- PNLIP
- ABHD11 (abhydrolase domain containing 11)
- PLB1 (phospholipase B1)
- DAGLA

GO term: diacylglycerol lipase activity
Catalysis of the reaction: a diacylglycerol + H2O = a fatty acid + a monoacylglycerol + H+.
Identifier: GO:0120516
Parent terms: is a lipase activity
